Gene set: condensed chromosome (GO:0000793)
Species: Caenorhabditis elegans
Database: WormEnrichr library Coexpression Predicted GO Cellular Component 2018
Set type: genes predicted for the term from their co-expression with genes already linked to it

Genes (39):
ani-1, cpb-3, cyk-4, deps-1, dna-2, efl-1, gld-3, glp-1, gon-4, hcp-1, him-1, him-17, hira-1, hsr-9, icp-1, ifet-1, isw-1, lex-1, mes-4, mre-11, mut-7, nasp-2, npp-10, npp-15, orc-1,
plk-1, pold-1, pole-1, rcor-1, rga-3, scc-1, smc-4, smc-5, smc-6, tim-1, wago-1, wee-1.3, ythc-2, zen-4
